behavioral response to formalin induced pain
Sus scrofa, Gene Ontology annotations

Any process that results in a change in the behaviour of an organism as a result of a formalin pain stimulus.

Identifier: GO:0061368
Parent terms: is a behavioral response to chemical pain
Aspect: biological process
Evidence codes: IEA electronic annotation

Genes annotated directly (1):
- SCN11A (sodium voltage-gated channel alpha subunit 11): involved in, IEA
